Gene list: Posterodorsal preoptic nucleus
Species: Mus musculus
Database: Enrichr library Allen Brain Atlas
Set type: genes expressed above or below the brain average in a brain structure
Resource: http://www.brain-map.org/

Up-regulated or higher (301):
Aamp, Abhd8, Adgrg1, Adhfe1, Anapc4, Ankrd1, Ankrd34a, Hap1, Aplp1, Apoa1, Ar, Arhgap27, Arl10, Arl4a, Arvcf, Asb4, Ascl1, Ate1, Atg16l2, Atoh1, Atxn7l3b, Aurkaip1, Avp, AW554918, Bag2,
Bank1, Blcap, Bmf, Bmp10, Bsdc1, Bub3, Bysl, C17ORF80, C20ORF194, C5ORF42, C7ORF43, Cadm1, Calcr, Ccnj, Cd99l2, Cdk5rap1, Cdkn2c, Cebpe, Chd1l, Chst7, Cib2, Cish, Clu, Cmas, Cnn2,
Commd8, Cop1, Coq8b, Cpsf4, Crb1, Crh, Crim1, Crocc, Cybb, Ddx39a, Ddx55, Dicer1, Dner, Dnmt1, Donson, Dync2h1, Dync2li1, Ecel1, Edar, Efna5, Eid2b, Eif4e3, Eno4, Epm2aip1, Erg,
Erp29, Esr1, Esr2, Ets2, Exoc3l2, FAM127C, Fam50a, Fbxl18, Fbxo10, Fhl1, Frat1, Frmpd2, Fstl5, Ftsj3, Fxyd6, Gabrg1, Gabrg3, Gabrq, Gad2, Gal, Galns, Galr1, Gap43, Garnl3, Gdpd2,
Gemin5, Gfra1, Glg1, Gnb3, Gnpda2, Gpc3, Gpld1, Gpr101, Gpr17, Gpr22, Gpr87, Gpx1, Gpx3, Grb10, Greb1, Grik1, Gtf2h2, Ngb, Hdac6, Hdac7, Hoxa10, Hsd11b1, Hspa1l, Ifna4, Ift81,
Igfbpl1, Il10rb, Il36a, Ipo9, Isyna1, Itgb3, Itih3, Kcnk16, KIAA1024L, Klhl21, Klhl36, Kprp, Lmod3, LOC102288414, LOC728392, Lrrc15, Lrrc25, Maged1, Magel2, Map3k11, Marchf7, Mboat7, Mesd, Mest, Mettl1,
Mid2, Mknk1, Mttp, Mxd3, N4bp1, N4bp2, Nasp, Ndn, Nenf, Nipal3, Nlrc5, Nmur2, Nnat, Nrsn1, Nt5c1b, Nts, Nudt16, Nynrin, Oit3, OR1I1, Or51a7, Oxt, P2rx1, P3h3, Pacc1,
Pak3, Parm1, Parp8, Pbx1, Pcbp4, Pcdh17, Pcdh18, Pcdhgc4, Pcsk1n, Pcyox1, Pdgfra, Pdia6, Pds5b, Pdxk, Pea15a, Peg10, Pfdn5, Pgam1, Pgr, Pgrmc1, Phf13, Pik3ip1, Pitpnm1, Pla2g4f, Pnck,
Pnoc, Podxl2, Ppm1m, Ppp1r3a, Prkcsh, Prlr, Prmt1, Prmt2, Prpsap2, Psme1, Ptbp1, Qpctl, Rabif, Rbbp6, Rcn1, Rev3l, Rfc5, Rfesd, Rfxank, Rhbg, Ring1, Rpf2, Rpl13, Rpl13a, Rpl14,
Rpl3l, Rpn1, Rps12, Rps19, Rps26, Rps27a, RSPH3, Rtl3, Rtl5, Rwdd2a, Rxfp3, S100pbp, Scap, Scg2, Scml4, Sdc2, Senp7, Sgo2a, Slc32a1, Slc38a10, Slc8a3, Snapc2, Snapc4, Snx4, Spcs2,
Spint2, Ssbp4, Ssr3, Sstr1, Stard3nl, Sub1, Surf4, Sytl4, Tac2, Tbc1d10c, Tbk1, Tead2, Tex22, Tfap2e, Tfcp2, Tgds, Thsd1, Tll2, Tlr1, Tm4sf20, Tmem179, Tmem215, Tmem86a, Top1mt, Tpo,
Tra2b, Trh, Trhr, Tro, Trpm6, Tsr2, Txndc2, Txndc5, Tyms, Ulk3, Unc5d, Usp11, Usp27x, Usp29, Utp15, Wbp1, Wdr6, Wsb1, Wt1, Xpr1, Xrra1, Zbtb5, Zcchc12, Zdbf2, Zfhx3,
Zmym3

Down-regulated or lower (300):
Peds1, Hoxd12, Slc25a15, Hs6st1, Rp1, Pcdha2, KIAA0825, C8a, B3gat2, Mtx1, Adad1, Apobec2, Cd164l2, Parp10, Slc4a1, Zbtb35, C1ORF56, Bap1, Taf2, Zfp326, Insr, Zcrb1, Grap, C9ORF43, Slc16a1,
Alox12b, Lrrc34, Lgi4, Trappc6a, Stard10, Gml, C1ra, Antxr2, Rab3ip, ZNF184, Atp8b1, Dnaaf10, Pde8a, Glrx5, Plek2, Shpk, Csrp3, Duox1, Gfra4, Pklr, Rpa3, Ube2g1, Kcnu1, Kif13b, Sstr3,
Zbtb42, Fbxo43, Tgfbr2, Ang, Epgn, Cldn22, Zfp800, Zfp128, Ttc21a, Notum, Ttc23l, Pabpc4l, Gnb5, Eya1, Rdm1, Fgf17, Hsd17b14, Rhoh, KIAA0586, Mybphl, Napsa, Crisp1, Amz1, Cntf, Pin1,
C19ORF40, Mrpl18, Ppp3cc, Blzf1, Serpind1, Spa17, Dclk1, Sclt1, Loxl1, C16ORF72, Nln, Pkd2, Clpb, Fbxl15, Cdh26, Timm8a1, Tigd5, Gpsm3, Ptgis, Scrt2, Agtpbp1, Pla2g2d, Ccng2, Phlda2, Krt73,
Nup133, Or4m1, Hspbap1, Lrguk, Nmrk2, Atp4a, Fbln5, Pcdhga7, Mknk2, Atp23, Tgif1, Cep43, Ubqln3, Tmem87a, Klf6, Cd69, Arhgap9, Pax5, Cnpy1, H2aj, ZNF566, Adam18, Zranb3, Prcp, Abhd16b,
H2bc7, Chrna5, B3galt4, S100a14, Rnf182, Dbp, C8ORF58, Pth, Wdr44, Svil, Smpdl3b, Oxnad1, Tmem184c, Tsc22d4, Cela2a, Evx2, Nup155, Mcm2, Nfic, Camsap1, Tmem107, Upp1, Tmem81, Polh, Rpl27,
Smc2, Siah3, Or6a2, Pear1, OR51T1, Gp9, Vti1a, Ube2f, Rasef, Rhof, Scfd1, Cdon, Umodl1, Dexi, Iqub, Lta, Hs3st3a1, Abhd6, Haus3, Gpr4, Tfdp2, Nufip2, Cbln3, Tmprss5, Lig4,
Cep57l1, Hoxc5, Tmem63b, Gins3, Slc37a4, Slc6a8, Otop2, Mbd1, Stk39, Lamc2, Abcd2, Morn5, Idi1, Il5ra, Slc22a16, Cyb5rl, Mcm9, Fbxo24, Nfkbib, Prkcz, Tmem239, Fbxo48, Sun2, Cabp2, Man2a1,
Cldn18, Kif20a, Stat5a, Wdr25, Popdc1, Rab11a, Cysltr1, Tcaf2, Fut2, Asb12, TAS2R60, Dsn1, Dph1, Tubd1, Lipk, Acad10, Actl6a, Ocstamp, Gpr150, Neto2, Jund, ZNF174, S100a9, Or4d6, Cd2,
Utp14a, Rassf6, Siah2, Pou1f1, Csta1, Il36g, Hapln2, Tmem14c, Eno1, Ncf1, ZNF317, Mtus2, Scnn1b, Rgs6, Pdia5, Prss22, Atp7b, Lgals3, C1qtnf5, Slc36a3, Fam78a, Cftr, C17ORF64, Sult2b1, Mefv,
St6gal1, Or13j1, Atp2c1, Ostn, Ddx20, Ambn, Pkib, Tubb1, Il17f, Ddx51, Mthfs, Sh3pxd2a, Iqcg, Frat2, Il2ra, Samm50, Zkscan3, Rara, Hemk1, Ddx46, Srsf9, Notch2, Nod2, Otc, Spata4,
Crot, Ofd1, Fbxw8, Vwde, Wwp1, P4ha3, Gata6, Ube3b, Ift20, Ptcd3, Mrrf, C11ORF52, Ipp, Pcdhb16, Sirt6, Syap1, Klhdc7a, Cndp2, Zfp62, Slc34a3, Gpat2, Tdrd9, Prkag1, Slurp1, Kazald1
